Organism: Mus musculus
Source: miEAA, miRPathDB GO Biological process mature

microRNAs (1):
mmu-miR-653-5p

microRNA set: argininosuccinate metabolic process
